microRNA set: negative regulation of mononuclear cell migration (GO:0071676)
Species: Homo sapiens
Database: miEAA, GO Annotations indirect mature

microRNAs (9):
hsa-miR-1266-3p, hsa-miR-218-5p, hsa-miR-330-3p, hsa-miR-3667-3p, hsa-miR-5003-5p, hsa-miR-6505-5p, hsa-miR-6740-5p, hsa-miR-7152-5p, hsa-miR-8485
